Transcription factor: Nkx2-2 (NK2 homeobox 2)
Species: Mus musculus
Database: DoRothEA, low-confidence levels D and E
Confidence scale: A (highest, curated) to E (lowest, predicted from motifs or co-expression)

Confidence E, positive mode of regulation (268):
Abcg8 Actl6b Acy3 Adam2 Adam30 Adgrg7 Agxt2 Aifm3 Akp3 Alpi Alppl2 Amer3 Ankrd34b Apcs Arl14 Arx Ascl1 Atoh1 AY761185 Banf2 Barhl2 BC048671 Bhlha15 Bnip5 Bpifa1
Bpifa5 Brinp1 Cacng2 Cacng3 Capza3 Casr Cbln2 Ccdc187 Ceacam15 Ceacam9 Cetn1 Chdh Chga CK137956 Cnih2 Col6a5 Cplx2 Cpn1 Crh Csn1s1 Csn3 Cst9 Cstdc2 Ctxn3 Cylc1
Cylc2 Cyp24a1 D630023F18Rik Dao Ddi1 Defa17 Defa2 Defa20 Defa21 Defa22 Defa23 Defa24 Defa25 Defa26 Defa27 Defa28 Defa29 Defa3 Defa30 Defa31 Defa32 Defa33 Defa34 Defa35 Defa36
Defa37 Defa38 Defa39 Defa40 Defa41 Defa42 Defa43 Defa5 Defb36 Dgkk Dhrs7c Dll3 Dmrt1 Dmrtc2 Edn3 Elapor1 Etnppl Fam216b Fam25a Fetub Fezf2 Foxa2 Foxa3 Fshb Gabra3
Gabra6 Gabrg2 Gad2 Garin5b Gc Gcg Ggt1 Gh Gkn2 Gng13 Gpr6 Guca2b Hao1 Hcrt Hepacam2 Hoxa7 Hs3st4 Hs3st6 Htr2c Htr5a Insm1 Isx Kcnh6 Kcnq1 Kctd8
Kif1a Kirrel2 Krt32 Krt82 Krtap1-5 Krtap3-2 Krtap3-3 Krtap4-7 Krtap5-2 Krtap8-1 Lhfpl3 Lhx1 Lhx3 Lipm Lrfn2 Lrrc10 Lrrc26 Lrrc31 Lrrtm3 Lrtm2 Marchf11 Marchf4 Mbl2 Mmd2 Mnx1
Mobp Mroh2a Ms4a3 Msmb Mt4 Myod1 Myt1 Neurod1 Neurod6 Ngb Nhlh2 Nol4 Nppa Ntsr2 Nxph1 Odam Olig1 Olig2 Otop2 Otop3 Otos Otx2 Pax2 Pdha2 Pdyn
Pglyrp4 Plppr1 Plppr5 Pmch Pnoc Pou3f4 Prkcg Prodh2 Pth Pyy Rassf7 Rbbp8nl Rnf223 Rpl10l Rptn Saa4 Sall3 Sbk2 Semg1 Serpina11 Serpina7 Serpinb11 Serpinb12 Shd Six6
Slc17a4 Slc17a6 Slc22a6 Slc2a2 Slc30a10 Slc32a1 Slc4a10 Slc5a8 Slc6a17 Slco1b2 Slco6c1 Slco6d1 Sntg1 Sohlh1 Spaca1 Spaca4 Spaca7 Spata16 Spata3 Spata31d1a Spata31d1b Spata31d1c Spata31d1d Spink4 Spmip9
Sst Sstr3 St8sia3 Stxbp5l Svs3a Svs3b Syngr4 Syt14 Tbata Tbr1 Tex55 Tlx1 Tm4sf4 Tm4sf5 Tmco5a Tmem132d Tmem229a Tmem235 Tmem270 Tmigd1 Tnfrsf13b Tox3 Trim15 Trpd52l3 Ugt1a10
Ugt1a8 Ugt1a9 Ugt2a3 Ugt3a1 Ugt3a2 Ugt8a Ulbp1 Umod Unc93a Unc93a2 Uncx Vstm2a Vstm2b Vwa5b2 Zic3 Zic5 Znrf4 Zpbp2
